Organism: Sus scrofa
Source: Gene Ontology annotations
Aspect: biological process
Evidence codes: IEA electronic annotation

Genes annotated directly: involved in, IEA (4):
- ADGRA2 (adhesion G protein-coupled receptor A2)
- EFNB2 (ephrin B2)
- P2RX4 (purinergic receptor P2X 4)
- PLXNA4 (plexin A4)

Further genes annotated to more specific terms (102):
- ADAM10 (ADAM metallopeptidase domain 10)
- ADAM17 (ADAM metallopeptidase domain 17)
- AIF1 (allograft inflammatory factor 1)
- AKIRIN1 (akirin 1)
- ANGPT2 (angiopoietin 2)
- ATOH7 (atonal bHLH transcription factor 7)
- BST1 (bone marrow stromal cell antigen 1)
- C3AR1 (complement C3a receptor 1)
- C5 (complement C5)
- C5AR1 (complement C5a receptor 1)
- C5AR2 (complement C5a receptor 2)
- CALR (calreticulin)
- CAMK1D (calcium/calmodulin dependent protein kinase ID)
- CCL19 (C-C motif chemokine ligand 19)
- CCL2 (chemokine (C-C motif) ligand 2)
- CCL26 (C-C motif chemokine ligand 26)
- CCL3L1 (chemokine (C-C motif) ligand 3-like 1)
- CCN3 (cellular communication network factor 3)
- CCR1 (C-C motif chemokine receptor 1)
- CCR2 (C-C motif chemokine receptor 2)
- CCR6 (C-C motif chemokine receptor 6)
- CD74 (CD74 molecule)
- CDH13 (cadherin 13)
- CMKLR1 (chemerin chemokine-like receptor 1)
- CREB3 (cAMP responsive element binding protein 3)
- CSF1 (colony stimulating factor 1)
- CX3CR1 (C-X3-C motif chemokine receptor 1)
- CXCL12 (C-X-C motif chemokine ligand 12)
- CXCL8 (C-X-C motif chemokine ligand 8)
- DPP4 (dipeptidyl peptidase 4)
- DSCAM (DS cell adhesion molecule)
- DUSP1 (dual specificity phosphatase 1)
- DUSP3 (dual specificity phosphatase 3)
- EDN2 (endothelin 2)
- F2RL1 (F2R like trypsin receptor 1)
- F3 (coagulation factor III, tissue factor)
- F7 (coagulation factor VII)
- FGD4 (FYVE, RhoGEF and PH domain containing 4)
- FGF1 (fibroblast growth factor 1)
- FGF16 (fibroblast growth factor 16)
- FGF18 (fibroblast growth factor 18)
- FGF4 (fibroblast growth factor 4)
- FGFR1 (fibroblast growth factor receptor 1)
- GAS6 (growth arrest specific 6)
- GJA1 (gap junction protein alpha 1)
- GPR183 (G protein-coupled receptor 183)
- HRG (histidine rich glycoprotein)
- HSPB1 (heat shock protein family B (small) member 1)
- IL12A (interleukin 12A)
- IL16 (interleukin 16)
- IL23A (interleukin 23 subunit alpha)
- JAM3 (junctional adhesion molecule 3)
- KDR (kinase insert domain receptor)
- KIF21A (kinesin family member 21A)
- KLRK1 (killer cell lectin like receptor K1)
- LOC100737180 (C-X-C motif chemokine 17)
- LOC110260995 (C-X-C motif chemokine 17-like)
- MCU (mitochondrial calcium uniporter)
- MDK (midkine)
- MET (MET proto-oncogene, receptor tyrosine kinase)
- MIF (macrophage migration inhibitory factor)
- MOSPD2 (motile sperm domain containing 2)
- MSTN (myostatin)
- MTUS1 (microtubule associated scaffold protein 1)
- NBL1 (NBL1, DAN family BMP antagonist)
- NOTCH1 (notch receptor 1)
- NOVA2 (NOVA alternative splicing regulator 2)
- NRP1 (neuropilin 1)
- NTRK3 (neurotrophic receptor tyrosine kinase 3)
- OXSR1 (oxidative stress responsive kinase 1)
- PADI2 (peptidyl arginine deiminase 2)
- PDGFB (platelet derived growth factor subunit B)
- PDGFRA (platelet derived growth factor receptor alpha)
- PDGFRB (platelet derived growth factor receptor beta)
- PERP (p53 apoptosis effector related to PMP22)
- PGF (placental growth factor)
- POU4F2 (POU class 4 homeobox 2)
- PPM1F (protein phosphatase, Mg2+/Mn2+ dependent 1F)
- PRKD2 (protein kinase D2)
- PTK2B (protein tyrosine kinase 2 beta)
- PTN (pleiotrophin)
- RARRES2 (retinoic acid receptor responder 2)
- ROBO1 (roundabout guidance receptor 1)
- S100A14 (S100 calcium binding protein A14)
- SCG2 (secretogranin II)
- SERPINE1 (serpin family E member 1)
- SLIT2 (slit guidance ligand 2)
- STAP1 (signal transducing adaptor family member 1)
- STX4 (syntaxin 4)
- TGFB1 (transforming growth factor beta 1)
- THBS1 (thrombospondin 1)
- TNFAIP6 (TNF alpha induced protein 6)
- TNFSF18 (TNF superfamily member 18)
- TREM2 (triggering receptor expressed on myeloid cells 2)
- VEGFA (vascular endothelial growth factor A)
- VEGFB (vascular endothelial growth factor B)
- VEGFC (vascular endothelial growth factor C)
- VEGFD (vascular endothelial growth factor D)
- WNK1 (WNK lysine deficient protein kinase 1)
- WNT5A (Wnt family member 5A)
- XCL1 (chemokine (C motif) ligand 1)
- ZNF580 (zinc finger protein 580)

GO term: regulation of chemotaxis
Any process that modulates the frequency, rate or extent of the directed movement of a motile cell or organism in response to a specific chemical concentration gradient.
Identifier: GO:0050920
Parent terms: is a regulation of response to external stimulus; is a regulation of locomotion
Regulates: regulates chemotaxis
Child terms with annotated genes: regulation of leukocyte chemotaxis (65); positive regulation of chemotaxis (75); negative regulation of chemotaxis (18); regulation of negative chemotaxis (2); regulation of positive chemotaxis (16); regulation of smooth muscle cell chemotaxis (4); regulation of axon guidance (5); regulation of cell chemotaxis to fibroblast growth factor (4); regulation of astrocyte chemotaxis (2); regulation of endothelial cell chemotaxis (13)
